Organism: Homo sapiens
Source: Harmonizome dataset Reactome Pathways 2014
Set type: pathway

Genes (194):
NUP214, IRF9, RIGI, OAS1, RPS27A, UBC, SOCS1, ICAM1, HLA-DRB4, HLA-DQA1, IFI30, PTPN6, RNASEL, TRIM62, IFNG, KPNA3, IRF3, XAF1, CD44, PTPN2, SP100, HLA-DRB5, UBA52, TRIM35, KPNB1,
TRIM22, PTAFR, RSAD2, IFNA4, TRIM46, HLA-DQB2, HLA-DQA2, TRIM48, IFNA1, TYK2, KPNA4, HLA-DQB1, IRF8, OAS3, IFITM1, TRIM2, SAMHD1, TRIM14, EIF4G3, UBE2E1, TRIM25, IFNA2, PTPN1, TRIM3, EIF4E2,
OASL, TRIM68, PPM1B, NUP50, IFNAR2, TPR, GBP1, IFNAR1, TRIM21, ISG20, HLA-B, IRF1, HLA-F, EIF4A3, AAAS, NUP54, IRF2, ARIH1, NUP93, NUP37, CIITA, IFIT1, HLA-DPA1, STAT1, HLA-G,
NUP85, NUP210, FCGR1BP, NUP155, IFITM3, IFI35, MX2, IRF5, IFNGR2, IFIT2, UBA7, TRIM31, JAK2, GBP3, EIF2AK2, IFIT3, NUP35, FCGR1A, NUP133, B2M, IP6K2, HLA-DPB1, TRIM34, EIF4E, UBE2N,
CAMK2B, EIF4E3, BST2, KPNA7, CAMK2G, ADAR, POM121, IFNA14, TRIM38, HLA-DRA, SEH1L, GBP2, GBP6, STAT2, RAE1, EIF4A1, MT2A, IFNA5, USP41P, NUP188, CAMK2D, IFNA16, IFITM2, VCAM1, IFI6,
NUP88, PLCG1, IFNB1, TRIM29, NUP98, USP18, NUP43, NUP62, GBP5, IFNA8, JAK1, UBB, SUMO1, KPNA2, PRKCD, NUP42, IRF4, PML, EIF4G2, EIF4A2, PTPN11, NEDD4, FLNB, IFI27, HLA-A,
IFNA21, IFNA6, MID1, NUP58, NUP107, TRIM8, NUP205, UBE2L6, HLA-DRB3, MX1, MAPK3, HLA-E, TRIM6, EGR1, ISG15, HERC5, IFNA17, TRIM17, NUP153, CAMK2A, PSMB8, TRIM5, PIAS1, NCAM1, TRIM10,
HLA-C, IRF6, HLA-DRB1, SOCS3, IRF7, EIF4G1, GBP7, RANBP2, NUP160, OAS2, KPNA1, IFNGR1, GBP4, PIN1, IFNA10, IFNA7, TRIM26, KPNA5, TRIM45

Gene list: Interferon Signaling
Link: http://www.reactome.org/PathwayBrowser/#/R-HSA-913531
